# symbiont-containing vacuole

Organism: Dictyostelium discoideum
Source: Gene Ontology annotations
Aspect: cellular component
Evidence codes: IDA direct assay

Membrane-bounded vacuole within a host cell in which a symbiont organism resides. The vacuole membrane is derived from both the host and symbiont.

Genes annotated directly (1):
- DDB_G0279823 (hypothetical protein): located in, IDA PMID:37158597

Identifier: GO:0020003
Synonyms: parasitophorous vacuole; SCV
Parent terms: is a cellular anatomical structure
